Organism: Homo sapiens
Source: Rat Genome Database disease ontology annotations
Evidence codes: EXP inferred from experiment; IAGP association of genotype and phenotype; IDA direct assay; IEP expression pattern; IMP mutant phenotype; ISO sequence orthology; ISS sequence or structural similarity

Genes annotated directly (150):
- DRD2 (dopamine receptor D2): EXP from CTD PMID:12476322; ISO PMID:22126770
- APAF1 (apoptotic peptidase activating factor 1): treatment, ISO PMID:11535810
- GJA1 (gap junction protein alpha 1): treatment, ISO PMID:23783886
- PAH (phenylalanine hydroxylase): IAGP from ClinVar PMID:10479481
- NFKB2 (nuclear factor kappa B subunit 2): ISO PMID:18534259
- RGS4 (regulator of G protein signaling 4): treatment, ISO PMID:25844489
- MAPT (microtubule associated protein tau): EXP from CTD PMID:10802785; IAGP from ClinVar | treatment, ISO PMID:27228974
- ALDH1A1 (aldehyde dehydrogenase 1 family member A1): EXP from CTD PMID:25045800
- HTRA2 (HtrA serine peptidase 2): EXP from CTD PMID:26558463
- HSPA1A (heat shock protein family A (Hsp70) member 1A): IMP PMID:15585408
- KCNJ8 (potassium inwardly rectifying channel subfamily J member 8): ISO PMID:15857625
- ATP13A2 (ATPase cation transporting 13A2): EXP from CTD PMID:23046578
- NTRK2 (neurotrophic receptor tyrosine kinase 2): treatment, ISO PMID:27019033
- MAPK8 (mitogen-activated protein kinase 8): treatment, ISO PMID:20581854
- SNCA (synuclein alpha): EXP from CTD PMID:20464527; IAGP from ClinVar; ISO PMID:15147505; 1 more
- C19orf12 (chromosome 19 open reading frame 12): IAGP from ClinVar PMID:25741868
- EN1 (engrailed homeobox 1): ISO PMID:17015829
- PLA2G6 (phospholipase A2 group VI): IAGP from ClinVar PMID:18414213; IAGP from ClinVar PMID:25741868
- ATP1A3 (ATPase Na+/K+ transporting subunit alpha 3): EXP from CTD PMID:15260953
- MT-CO1 (mitochondrially encoded cytochrome c oxidase I): ISO PMID:17148469
- NAA15 (N-alpha-acetyltransferase 15, NatA auxiliary subunit): IAGP from ClinVar PMID:25741868
- GBA1 (glucosylceramidase beta 1): EXP from CTD PMID:25881142; IAGP from ClinVar PMID:10079102 | severity, IAGP PMID:20838799
- TLK2 (tousled like kinase 2): IAGP from ClinVar PMID:28492532
- KCNJ11 (potassium inwardly rectifying channel subfamily J member 11): ISO PMID:15857625
- DRD3 (dopamine receptor D3): ISO PMID:12535962
- CYP1A1 (cytochrome P450 family 1 subfamily A member 1): ISO PMID:18374908
- WAC (WW domain containing adaptor with coiled-coil): IAGP from ClinVar PMID:25741868
- DCTN1 (dynactin subunit 1): EXP from CTD PMID:19136952; IAGP from ClinVar PMID:25741868
- TALDO1 (transaldolase 1): IAGP from ClinVar PMID:25741868
- TUBA4A (tubulin alpha 4a): IAGP from ClinVar PMID:25741868
- GRM8 (glutamate metabotropic receptor 8): ISO PMID:22546615
- TNFRSF13B (TNF receptor superfamily member 13B): IAGP from ClinVar PMID:17697196
- PLXNA1 (plexin A1): IAGP from ClinVar PMID:25741868
- PARK7: EXP from CTD PMID:23046578; ISO PMID:22710069; ISO PMID:24969022 | treatment, IMP PMID:16860563; ISO PMID:18373560; ISO PMID:22041943
- BSN (bassoon presynaptic cytomatrix protein): IAGP from ClinVar PMID:25741868
- HOTAIR (HOX transcript antisense RNA): EXP from CTD PMID:32968928
- GFRA2 (GDNF family receptor alpha 2): ISO PMID:12210101
- SLC6A3 (solute carrier family 6 member 3): ISO PMID:15680936
- HMOX1 (heme oxygenase 1): treatment, ISO PMID:24169105
- ALDH1A2 (aldehyde dehydrogenase 1 family member A2): EXP from CTD PMID:25045800
- SPG11 (SPG11 vesicle trafficking associated, spatacsin): IAGP from ClinVar PMID:25741868
- VPS35 (VPS35 retromer complex component): IAGP from ClinVar PMID:21763482
- BDNF (brain derived neurotrophic factor): treatment, IDA PMID:16018990
- ESR1 (estrogen receptor 1): ISO PMID:21420980
- AQP4 (aquaporin 4): severity, ISO PMID:21255222
- TNFRSF1B (TNF receptor superfamily member 1B): treatment, IDA PMID:21831964
- MTOR (mechanistic target of rapamycin kinase): treatment, ISO PMID:20089925
- SYNJ1 (synaptojanin 1): IAGP from ClinVar PMID:23804563
- RELA (RELA proto-oncogene, NF-kB subunit): ISO PMID:18534259
- FGF2 (fibroblast growth factor 2): treatment, IDA PMID:27228974
- ADCYAP1 (adenylate cyclase activating polypeptide 1): ISO PMID:16888218
- DDC (dopa decarboxylase): EXP from CTD PMID:16269145
- MED13 (mediator complex subunit 13): IAGP from ClinVar PMID:25741868
- PINK1 (PTEN induced kinase 1): EXP from CTD PMID:11254447; IAGP from ClinVar PMID:24033266; ISO PMID:24969022
- GTPBP3 (GTP binding protein 3, mitochondrial): IAGP from ClinVar PMID:25741868
- PRKRA (protein activator of interferon induced protein kinase EIF2AK2): EXP from CTD PMID:18243799
- BAD (BCL2 associated agonist of cell death): ISO PMID:23251488
- STK4 (serine/threonine kinase 4): IAGP from ClinVar PMID:22174160
- LOC129933272: IAGP from ClinVar PMID:27134041
- SRC (SRC proto-oncogene, non-receptor tyrosine kinase): ISO PMID:16529858
- CHRNB2 (cholinergic receptor nicotinic beta 2 subunit): IAGP from ClinVar PMID:26467025
- MANF (mesencephalic astrocyte derived neurotrophic factor): IMP PMID:19641128
- SCN4A (sodium voltage-gated channel alpha subunit 4): IAGP from ClinVar PMID:1310898
- TMC1 (transmembrane channel like 1): IAGP from ClinVar PMID:24033266
- GAPDH (glyceraldehyde-3-phosphate dehydrogenase): EXP from CTD PMID:29886133
- CNR1 (cannabinoid receptor 1): ISO PMID:19414037
- ETFDH (electron transfer flavoprotein dehydrogenase): IAGP from ClinVar PMID:16510302
- POLG (DNA polymerase gamma, catalytic subunit): EXP from CTD PMID:17923349
- ASAH1 (N-acylsphingosine amidohydrolase 1): IAGP from ClinVar PMID:25741868
- SLC11A2 (solute carrier family 11 member 2): ISO PMID:19011085; ISO PMID:20125122
- NPC1 (NPC intracellular cholesterol transporter 1): IAGP from ClinVar PMID:25741868
- TARDBP (TAR DNA binding protein): IAGP from ClinVar PMID:18309045
- ANG (angiogenin): ISO PMID:21091473
- GNAL (G protein subunit alpha L): ISO PMID:22539851
- GDNF (glial cell derived neurotrophic factor): EXP from CTD PMID:12213621; ISO PMID:21865882; ISO PMID:22186119 | treatment, IDA PMID:16018990; IMP PMID:27286696; IMP PMID:29372975; 1 more
- SHH (sonic hedgehog signaling molecule): treatment, ISO PMID:25030123
- LRSAM1 (leucine rich repeat and sterile alpha motif containing 1): IAGP from ClinVar PMID:25741868
- CCL4 (C-C motif chemokine ligand 4): ISO PMID:17258864
- NR4A2 (nuclear receptor subfamily 4 group A member 2): treatment, ISO PMID:31408200
- IL1B (interleukin 1 beta): ISO PMID:17520785
- SLC18A2 (solute carrier family 18 member A2): EXP from CTD PMID:16269145
- LRRK2 (leucine rich repeat kinase 2): EXP from CTD PMID:23046578; IAGP from ClinVar; IAGP from ClinVar PMID:15541309; 2 more
- PRKN (parkin RBR E3 ubiquitin protein ligase): EXP from CTD PMID:10072423; IAGP from ClinVar PMID:10072423; IAGP from ClinVar PMID:11971093; 7 more
- COMT (catechol-O-methyltransferase): ISO PMID:15698633
- BECN1 (beclin 1): ISO PMID:19864570 | treatment, ISO PMID:25424835
- METTL3 (methyltransferase 3, N6-adenosine-methyltransferase complex catalytic subunit): ISS from MouseDO
- GRID2 (glutamate ionotropic receptor delta type subunit 2): IAGP from ClinVar PMID:25741868
- FKBP1A (FKBP prolyl isomerase 1A): ISO PMID:17877381
- HSPA9 (heat shock protein family A (Hsp70) member 9): ISO PMID:21542017
- CSF1R (colony stimulating factor 1 receptor): IAGP from ClinVar PMID:22197934; IAGP from ClinVar PMID:25741868
- IREB2 (iron responsive element binding protein 2): treatment, IEP PMID:29595455
- UCN (urocortin): ISO PMID:21362449
- NDUFS3 (NADH:ubiquinone oxidoreductase core subunit S3): ISO PMID:20403401
- PRKCD (protein kinase C delta): EXP from CTD PMID:15681813
- ATM (ATM serine/threonine kinase): IAGP from ClinVar PMID:23807571
- VDAC1 (voltage dependent anion channel 1): IEP PMID:24825319
- PTRHD1 (peptidyl-tRNA hydrolase domain containing 1): IAGP from ClinVar PMID:27134041
- ABCC8 (ATP binding cassette subfamily C member 8): ISO PMID:15857625
- PARP1 (poly(ADP-ribose) polymerase 1): EXP from CTD PMID:17640816
- SLC30A10 (solute carrier family 30 member 10): EXP from CTD PMID:26220508
- RTN4IP1 (reticulon 4 interacting protein 1): IAGP from ClinVar PMID:28492532
- NGFR (nerve growth factor receptor): treatment, ISO PMID:20581854
- CASP9 (caspase 9): treatment, ISO PMID:26612350
- CASP3 (caspase 3): treatment, ISO PMID:27016191; ISO PMID:28338241; ISO PMID:28881616
- PTGS2 (prostaglandin-endoperoxide synthase 2): ISO PMID:15306248; ISO PMID:16781689; ISO PMID:21376018
- GSK3A (glycogen synthase kinase 3 alpha): ISO PMID:18805403
- LYN (LYN proto-oncogene, Src family tyrosine kinase): ISO PMID:16529858
- RLIM (ring finger protein, LIM domain interacting): IAGP from ClinVar PMID:25741868
- SLC6A1 (solute carrier family 6 member 1): IAGP from ClinVar PMID:22495306; IAGP from ClinVar PMID:25741868; IAGP from ClinVar PMID:28492532
- NTRK1 (neurotrophic receptor tyrosine kinase 1): treatment, ISO PMID:20581854
- ABCC9 (ATP binding cassette subfamily C member 9): ISO PMID:15857625
- MT-TV (mitochondrially encoded tRNA valine): IAGP from ClinVar PMID:25741868; IAGP from ClinVar PMID:31965079
- TYROBP (transmembrane immune signaling adaptor TYROBP): IAGP from ClinVar PMID:17576681
- CX3CR1 (C-X3-C motif chemokine receptor 1): ISO PMID:19368990
- SLC17A8 (solute carrier family 17 member 8): ISO PMID:17435391
- TFAM (transcription factor A, mitochondrial): ISO PMID:22040668
- TH (tyrosine hydroxylase): EXP from CTD PMID:11246459; ISO PMID:20561938 | susceptibility, IAGP PMID:7814018 | treatment, IMP PMID:23831692
- PRL (prolactin): EXP from CTD PMID:240179
- EN2 (engrailed homeobox 2): ISO PMID:17015829
- TGM6 (transglutaminase 6): IAGP from ClinVar PMID:22162184; IAGP from ClinVar PMID:25741868
- PDGFRB (platelet derived growth factor receptor beta): IAGP from ClinVar PMID:25741868
- MMP3 (matrix metallopeptidase 3): treatment, ISO PMID:22498097
- GFRA1 (GDNF family receptor alpha 1): ISO PMID:12210101; ISO PMID:21865882
- PNOC (prepronociceptin): EXP from CTD PMID:26687234
- RANBP2 (RAN binding protein 2): severity, ISO PMID:22821000
- ABAT (4-aminobutyrate aminotransferase): treatment, ISO PMID:22634324
- KCNA2 (potassium voltage-gated channel subfamily A member 2): IAGP from ClinVar PMID:28492532
- MMP9 (matrix metallopeptidase 9): treatment, ISO PMID:15075439
- PPARGC1A (PPARG coactivator 1 alpha): ISO PMID:21376232; ISO PMID:22040668; ISO PMID:22246294
- NUS1 (NUS1 dehydrodolichyl diphosphate synthase subunit): IAGP from ClinVar PMID:25741868
- NOS1 (nitric oxide synthase 1): ISO PMID:23967645
- VPS13A (vacuolar protein sorting 13 homolog A): IAGP from ClinVar PMID:25741868
- SLC6A4 (solute carrier family 6 member 4): ISO PMID:20447560
- VIP (vasoactive intestinal peptide): ISO PMID:15808913
- CP (ceruloplasmin): IAGP from ClinVar PMID:16629161
- RET (ret proto-oncogene): ISO PMID:12210101
- CSF2 (colony stimulating factor 2): ISO PMID:21291297
- PDE1B (phosphodiesterase 1B): ISO PMID:15305867
- GCH1 (GTP cyclohydrolase 1): treatment, IMP PMID:12451130; IMP PMID:15684695; IMP PMID:23831692; 2 more
- ARSA (arylsulfatase A): IAGP from ClinVar PMID:11777924
- VHL (von Hippel-Lindau tumor suppressor): ISO PMID:20302395
- TNF (tumor necrosis factor): treatment, ISO PMID:21831964; ISO PMID:28338241
- GSR (glutathione-disulfide reductase): EXP from CTD PMID:22721943 | treatment, ISO PMID:20951685
- EGFR (epidermal growth factor receptor): ISO PMID:15857400
- RGS9 (regulator of G protein signaling 9): ISO PMID:18160641; ISO PMID:20561938 | treatment, ISO PMID:21963945
- SNCG (synuclein gamma): ISO PMID:15147505
- CX3CL1 (C-X3-C motif chemokine ligand 1): ISO PMID:19368990
- ENO2 (enolase 2): ISO PMID:17532790
- PDYN (prodynorphin): EXP from CTD PMID:9930741 | disease progression, ISO PMID:26113400
- NGF (nerve growth factor): EXP from CTD PMID:19694610 | treatment, ISO PMID:20581854

Genes annotated directly: IAGP from ClinVar (7):
GRN TCF4 FBXL4 AFG3L2 HNRNPU MT-ND4 ASH1L

Further genes annotated to more specific terms (241):
IGF2R, DNAJC6, FAS, ATG7, PTN, MTFP1, GRK2, WARS2, FCER2, MT-TT, AGTR1, RAB32, SEPTIN4, MIR19B1, NOTCH3, MT-ND2, APOE, NEFL, KCNJ4, RRN3, BCHE, ADCY5, ESR2, HCN3, FBP1,
GOPC, GFAP, HSPA4, MT-ATP6, CNTNAP2, AKT1, DNM1L, NCAPG2, PTPA, CREB1, NANOG, MIR34C, KLK6, CAST, MIR29B1, AGER, SNCAIP, ACHE, MIR106A, ATXN8OS, ABL1, SLC2A14, MAP2, OPTN, CRIPTO,
TNK2, HGF, GJC2, LEP, MAG, GSTO1, VCP, GRM5, MT-ND1, CNR2, NQO2, IL6, ADARB2, MAOB, SNCB, CCR1, RPL23A, CHRNA4, ALDH2, PENK, HSPD1, NDUFS1, TCL1B, MIR210, TBP,
MT-TK, MIR301A, DLG4, L1CAM, FMC1, INSR, DRAXIN, GATA1, CYP2D6, GSTM1, PCNA, SOD1, HFE, SERPINF1, GLUD2, SLC9A6, HBB, ATXN3, FASLG, TNR, RPS8, CRP, INS, GIGYF2, NDUFV2,
NTSR1, SLC38A2, PPP2CA, DRD1, BST1, MIR155, UQCRC1, ADH7, NDUFB8, NAT2, DNAJC13, A2M, NDUFA13, DNAJB6, CHRNB3, MIR132, GSTP1, FEZ1, PSAP, UCHL1, BAG5, LPCAT1, CCN2, NOX1, PHACTR2,
IGF1R, HNMT, MT-ND6, SRRM2, ATP6AP2, NEDD8, HLA-DRB1, EIF4G1, GSTA4, GPR37, CRH, DDR2, FBXO7, HSF1, VPS13C, HTT, HSPA8, GAK, PON1, GAMT, MTRR, B2M, SEPTIN14, PINK1-AS, GSTT1,
MAPK1, TRPM2, SDHA, MIR1-2, EGF, MIR22, ERBB2, ATXN2, VWA8, IGF2, NECTIN2, MTHFR, GDF5, RPL14, EDN1, GRK6, FGB, HMGCR, S100B, HBG1, ABCB1, NQO1, HTR1A, IL17A, AXIN2,
OGG1, KCNN2, CEACAM6, DBN1, COL19A1, MIR34B, GSTO2, EPO, PPP1R9B, PODXL, MAPK3, MAP3K5, TMEM230, CHRNA7, DDIT4, SPR, DBH, NR4A1, RPL6, MAOA, TWNK, NEAT1, AIF1, MT-TP, EPHX1,
RAB39B, HLA-DRA, CHCHD2, VDR, COX10, GRK5, MT-ND3, GSK3B, SOD2, MAPT-AS1, ADH1C, APOA1, PITX3, ACE, DRD5, GJB3, RGS2, HLA-DRB5, TRPM7, EIF2AK2, ANXA5, TCN2, AQP9, GRK3, NDUFS4,
ELK1, DEFA4, TUBA8, PTGIS, AFDN, MIR21, SLC39A14, MTA1, CYP2E1, CACNA1G, DLG1, MINAR2, ARPC3, MIR181C, MT-ND5, NOS2

Disease: Parkinsonism
A movement disorder that is characterized by disturbances of balance, gait and posture.
Identifier: DOID:0080855
Synonyms: autosomal dominant juvenile Parkinson disease; autosomal dominant juvenile parkinsonism; Autosomal Recessive Juvenile Parkinson Disease; Autosomal Recesssive Juvenile Parkinsonism; Chromosome 6 Linked Autosomal Recessive Parkinsonism; EPDF
Parent terms: is a movement disease; is a basal ganglia disease
Child terms with annotated genes: Perry syndrome (2); X-linked female-restricted neurodegenerative disorder with Parkinsonism and cognitive impairment (1); vascular Parkinsonism (6); X-linked parkinsonism-spasticity syndrome (1); Lewy body dementia (39); secondary Parkinson disease (18); Parkinson's disease (281); PARKINSONISM WITH POLYNEUROPATHY (1)
